GO0030206 chondroitin sulfate biosynthetic process
Mus musculus, miEAA, miRWalk GO mature

microRNAs (4):
mmu-miR-297a-5p mmu-miR-362-5p mmu-miR-9-5p mmu-miR-324-3p
